Organism: Candida parapsilosis CDC317
Source: Gene Ontology annotations
Aspect: biological process
Evidence codes: IEA electronic annotation

Genes annotated directly (1):
- MYO2 (myosin 2): acts upstream of or within, IEA

GO term: formin-nucleated actin cable assembly
The aggregation, arrangement and bonding together of a set of components to form a formin-nucleated actin cable. A formin-nucleated actin cable is an actin filament bundle that consists of short filaments organized into bundles of uniform polarity, and is nucleated by formins.
Identifier: GO:0070649
Synonyms: formin-nucleated actin cable formation
Parent terms: is a parallel actin filament bundle assembly; is a formin-nucleated actin cable organization
